Organism: Escherichia coli K-12 MG1655
Source: iModulonDB, dataset precise278
Method: independent component analysis of an RNA expression compendium
Expression variance explained: 0.29%

Member genes:
- nmpC_1 (b0553_1)
- sdhA (b0723): succinate:quinone oxidoreductase, FAD binding protein [Energy production and conversion]
- ptsG (b1101): glucose-specific PTS enzyme IIBC component [Carbohydrate transport and metabolism]
- ymfI (b1143): e14 prophage; protein YmfI
- ymfK (b1145): e14 prophage; putative repressor protein YmfK [Transcription]
- ychH (b1205): stress-induced protein [Function unknown]
- aldA (b1415): aldehyde dehydrogenase A [Energy production and conversion]
- ydcH (b1426): protein YdcH [Function unknown]
- ynfM (b1596): putative transporter YnfM [Amino acid transport and metabolism]
- manX (b1817): mannose-specific PTS enzyme IIAB component [Carbohydrate transport and metabolism]
- manY (b1818): mannose-specific PTS enzyme IIC component [Carbohydrate transport and metabolism]
- manZ (b1819): mannose-specific PTS enzyme IID component [Carbohydrate transport and metabolism]
- gatD (b2091): galactitol-1-phosphate 5-dehydrogenase [Amino acid transport and metabolism]
- gatC_1 (b2092_1) [Carbohydrate transport and metabolism]
- gatC_2 (b2092_2) [Carbohydrate transport and metabolism]
- gatB (b2093): galactitol-specific PTS enzyme IIB component [Carbohydrate transport and metabolism]
- gatA (b2094): galactitol-specific PTS enzyme IIA component [Carbohydrate transport and metabolism]
- gatZ (b2095): tagatose-1,6-bisphosphate aldolase 2 subunit GatZ [Carbohydrate transport and metabolism]
- gatY (b2096): tagatose-1,6-bisphosphate aldolase 2 subunit GatY [Nucleotide transport and metabolism]
- cdd (b2143): cytidine/deoxycytidine deaminase [Nucleotide transport and metabolism]
- mglC (b2148): D-galactose/methyl-galactoside ABC transporter membrane subunit [Carbohydrate transport and metabolism]
- mglA (b2149): D-galactose/methyl-galactoside ABC transporter ATP binding subunit [Inorganic ion transport and metabolism]
- mglB (b2150): D-galactose/methyl-galactoside ABC transporter periplasmic binding protein [Carbohydrate transport and metabolism]
- galS (b2151): DNA-binding transcriptional dual regulator GalS [Transcription]
- glpQ (b2239): glycerophosphoryl diester phosphodiesterase [Energy production and conversion]
- glpT (b2240): sn-glycerol 3-phosphate:phosphate antiporter [Inorganic ion transport and metabolism]
- raiA (b2597): stationary phase translation inhibitor and ribosome stability factor [Translation, ribosomal structure and biogenesis]
- sdaC (b2796): serine:H(+) symporter SdaC [Amino acid transport and metabolism]
- gpr (b3001): L-glyceraldehyde 3-phosphate reductase [Energy production and conversion]
- yhfK (b3358): putative transporter YhfK [Function unknown]
- pck (b3403): phosphoenolpyruvate carboxykinase (ATP) [Nucleotide transport and metabolism]
- nikA (b3476): Ni(2(+)) ABC transporter periplasmic binding protein [Amino acid transport and metabolism]
- mtlA (b3599): mannitol-specific PTS enzyme IICBA component [Carbohydrate transport and metabolism]
- mtlD (b3600): mannitol-1-phosphate 5-dehydrogenase [Carbohydrate transport and metabolism]
- mtlR (b3601): transcriptional repressor MtlR [Transcription]
- ilvC (b3774): ketol-acid reductoisomerase (NADP(+)) [Amino acid transport and metabolism]
- pepE (b4021): peptidase E [Amino acid transport and metabolism]
- idnD (b4267): L-idonate 5-dehydrogenase [Amino acid transport and metabolism]
- lgoR (b4357): putative DNA-binding transcriptional regulator LgoR [Transcription]
- gatR_1 (b4498_1): negative DNA-binding transcriptional regulator of galactitol metabolism

iModulon: Crp-2 iModulon
Regulator: Crp
Function: Various carbon source catabolism
Category: Carbon Source Utilization
Overlap with the known regulon: precision 70%, recall 5%
